Organism: Homo sapiens
Source: Rat Genome Database disease ontology annotations
Evidence codes: IAGP association of genotype and phenotype

Genes annotated directly (2):
- ACVR2B (activin A receptor type 2B): IAGP from ClinVar; IAGP from OMIM; IAGP from ClinVar PMID:16199547; 4 more
- PIEZO2 (piezo type mechanosensitive ion channel component 2): IAGP from ClinVar PMID:25741868

Disease: visceral heterotaxy 4
A visceral heterotaxy that is has material basis in heterozygous mutation in the ACVR2B gene on chromosome 3p22.
Identifier: DOID:0051019
Synonyms: HTX4; Visceral Heterotaxy 4, Autosomal
Parent terms: is a visceral heterotaxy
